Organism: Rattus norvegicus
Source: Rat Genome Database disease ontology annotations
Evidence codes: ISO sequence orthology

Genes annotated directly (1):
- Myo6 (myosin VI): ISO from ClinVar PMID:15060111

Disease: Sensorineural Deafness with Hypertrophic Cardiomyopathy
Identifier: DOID:9008768
Synonyms: Cardiomyopathy and Deafness; PROGRESSIVE SENSORINEURAL HEARING LOSS-HYPERTROPHIC CARDIOMYOPATHY SYNDROME
Parent terms: is a sensorineural hearing loss; is a hypertrophic cardiomyopathy
